Organism: Homo sapiens
Source: Probes & Drugs

Targets (4):
- MAPK1 (mitogen-activated protein kinase 1): biochemical pActivity 4.5
- HSD17B10 (hydroxysteroid 17-beta dehydrogenase 10): biochemical pActivity 4.4
- MAPT (microtubule associated protein tau): biochemical pActivity 4.6
- ALDH1A1 (aldehyde dehydrogenase 1 family member A1): biochemical pActivity 4.55

Compound: PD227957
